Organism: Homo sapiens
Source: TransmiR v3, ChIP-seq

Level 1: binding at a predicted promoter (722):
hsa-mir-1184-1, hsa-mir-548j, hsa-mir-1205, hsa-mir-4256, hsa-mir-10399, hsa-mir-4696, hsa-mir-548au, hsa-mir-4493, hsa-mir-1293, hsa-mir-10401, hsa-mir-4520-1, hsa-mir-1244-2, hsa-mir-101-1, hsa-mir-5190, hsa-mir-4746, hsa-mir-5685, hsa-mir-1203, hsa-mir-941-3, hsa-mir-3188, hsa-mir-6715b, hsa-mir-501, hsa-mir-188, hsa-mir-3161, hsa-mir-4653, hsa-mir-3940,
hsa-mir-362, hsa-mir-1302-9, hsa-mir-3183, hsa-mir-373, hsa-mir-1469, hsa-mir-125b-1, hsa-let-7a-2, hsa-mir-4726, hsa-mir-6782, hsa-mir-4476, hsa-mir-4795, hsa-mir-646, hsa-mir-133a-2, hsa-mir-3173, hsa-mir-4722, hsa-mir-1204, hsa-mir-378d-1, hsa-mir-4278, hsa-mir-4474, hsa-mir-200c, hsa-mir-6880, hsa-mir-4276, hsa-mir-551b, hsa-mir-1271, hsa-mir-5702,
hsa-mir-3658, hsa-mir-6879, hsa-mir-4262, hsa-mir-4713, hsa-mir-128-2, hsa-mir-33b, hsa-mir-1910, hsa-mir-3910-1, hsa-mir-3921, hsa-mir-4754, hsa-mir-500a, hsa-mir-10397, hsa-mir-185, hsa-mir-12119, hsa-mir-4514, hsa-mir-181a-2, hsa-mir-4269, hsa-mir-494, hsa-mir-549a, hsa-mir-5093, hsa-mir-3178, hsa-mir-4312, hsa-mir-548x-2, hsa-mir-3199-1, hsa-mir-4524a,
hsa-mir-7154, hsa-mir-4695, hsa-mir-4462, hsa-mir-6789, hsa-mir-3945, hsa-mir-1231, hsa-mir-449b, hsa-mir-3686, hsa-mir-3191, hsa-mir-4798, hsa-mir-424, hsa-mir-92b, hsa-mir-4489, hsa-mir-4311, hsa-mir-4302, hsa-mir-3150b, hsa-mir-5571, hsa-mir-2110, hsa-mir-5692c-2, hsa-mir-376b, hsa-mir-548f-2, hsa-mir-744, hsa-mir-7978, hsa-mir-1302-6, hsa-mir-12114,
hsa-mir-873, hsa-mir-329-2, hsa-mir-4425, hsa-mir-3936, hsa-mir-219a-1, hsa-mir-10525, hsa-mir-4289, hsa-mir-3666, hsa-mir-5704, hsa-mir-11399, hsa-mir-4252, hsa-mir-6827, hsa-mir-548o, hsa-mir-5002, hsa-mir-125b-2, hsa-mir-4323, hsa-mir-4688, hsa-mir-4291, hsa-mir-376a-2, hsa-mir-598, hsa-mir-6753, hsa-mir-943, hsa-mir-6718, hsa-mir-8056, hsa-mir-6863,
hsa-mir-7159, hsa-mir-6717, hsa-mir-4477a, hsa-mir-569, hsa-mir-4640, hsa-mir-10396a, hsa-mir-6505, hsa-mir-3689b, hsa-mir-4712, hsa-mir-1302-2, hsa-mir-3202-1, hsa-mir-6720, hsa-mir-3919, hsa-mir-129-2, hsa-mir-548ao, hsa-mir-3619, hsa-mir-5680, hsa-mir-4794, hsa-mir-6800, hsa-mir-4293, hsa-mir-548ak, hsa-mir-141, hsa-mir-3166, hsa-mir-642a, hsa-mir-3913-2,
hsa-mir-5004, hsa-mir-9-2, hsa-mir-6767, hsa-mir-6509, hsa-mir-759, hsa-mir-548aq, hsa-mir-182, hsa-mir-320c-1, hsa-mir-153-2, hsa-mir-4659b, hsa-mir-3135a, hsa-mir-12136, hsa-mir-6830, hsa-mir-10526, hsa-mir-93, hsa-mir-4633, hsa-mir-1915, hsa-mir-12130, hsa-mir-4660, hsa-mir-372, hsa-mir-3675, hsa-mir-2861, hsa-mir-4709, hsa-mir-4772, hsa-mir-941-5,
hsa-mir-3689a, hsa-mir-1302-8, hsa-mir-4675, hsa-mir-6845, hsa-mir-6721, hsa-mir-411, hsa-mir-4732, hsa-mir-640, hsa-mir-197, hsa-mir-3200, hsa-let-7a-3, hsa-mir-616, hsa-mir-548h-2, hsa-mir-6529, hsa-mir-25, hsa-mir-449c, hsa-mir-4683, hsa-mir-5696, hsa-mir-654, hsa-mir-591, hsa-mir-4655, hsa-mir-6129, hsa-mir-24-2, hsa-mir-922, hsa-mir-2355,
hsa-mir-4317, hsa-mir-24-1, hsa-mir-6859-2, hsa-mir-6870, hsa-mir-4741, hsa-mir-3939, hsa-mir-3180-2, hsa-mir-299, hsa-mir-4711, hsa-mir-376c, hsa-mir-4525, hsa-mir-6790, hsa-mir-3670-1, hsa-mir-4330, hsa-mir-27b, hsa-mir-4531, hsa-mir-6817, hsa-mir-1825, hsa-mir-4498, hsa-mir-4271, hsa-mir-330, hsa-mir-12128, hsa-mir-4524b, hsa-mir-548d-2, hsa-mir-6724-2,
hsa-mir-8059, hsa-mir-9500, hsa-mir-106b, hsa-mir-5579, hsa-mir-4737, hsa-mir-582, hsa-mir-8057, hsa-mir-6828, hsa-mir-6787, hsa-mir-6751, hsa-mir-4530, hsa-mir-564, hsa-mir-6083, hsa-mir-6080, hsa-mir-4487, hsa-mir-6821, hsa-mir-4473, hsa-mir-9718, hsa-mir-4659a, hsa-mir-551a, hsa-mir-606, hsa-mir-5186, hsa-mir-3917, hsa-mir-3651, hsa-mir-548ap,
hsa-mir-4494, hsa-mir-1260b, hsa-mir-6841, hsa-mir-6510, hsa-mir-4674, hsa-mir-574, hsa-mir-6867, hsa-mir-3661, hsa-mir-5047, hsa-mir-5693, hsa-mir-1225, hsa-mir-4763, hsa-mir-4759, hsa-mir-3621, hsa-mir-7114, hsa-let-7g, hsa-mir-10395, hsa-mir-9902-2, hsa-mir-221, hsa-mir-660, hsa-mir-7111, hsa-mir-218-1, hsa-mir-142, hsa-mir-3674, hsa-mir-3064,
hsa-mir-3670-4, hsa-mir-584, hsa-mir-5584, hsa-mir-3664, hsa-mir-492, hsa-mir-378a, hsa-mir-4442, hsa-mir-4508, hsa-mir-8065, hsa-mir-548ay, hsa-mir-1290, hsa-mir-4767, hsa-mir-4662a, hsa-mir-1227, hsa-mir-4540, hsa-mir-1237, hsa-mir-3915, hsa-mir-4740, hsa-mir-1238, hsa-mir-1258, hsa-mir-3169, hsa-mir-153-1, hsa-mir-3649, hsa-mir-4427, hsa-mir-651,
hsa-mir-6501, hsa-mir-8083, hsa-mir-3148, hsa-mir-7973-1, hsa-mir-3189, hsa-mir-320b-1, hsa-mir-6773, hsa-mir-4265, hsa-mir-548a-2, hsa-mir-181b-2, hsa-mir-1249, hsa-let-7a-1, hsa-mir-380, hsa-mir-3159, hsa-mir-1255b-2, hsa-mir-548bc, hsa-mir-6513, hsa-mir-345, hsa-mir-10393, hsa-mir-3198-2, hsa-let-7f-1, hsa-mir-181d, hsa-mir-639, hsa-mir-4632, hsa-mir-1470,
hsa-mir-4669, hsa-mir-7844, hsa-mir-6089-1, hsa-mir-6825, hsa-mir-4776-2, hsa-mir-329-1, hsa-mir-5690, hsa-mir-5687, hsa-mir-3660, hsa-mir-1305, hsa-mir-3646, hsa-mir-4260, hsa-mir-7153, hsa-mir-6885, hsa-mir-4787, hsa-mir-4285, hsa-mir-6761, hsa-mir-152, hsa-mir-6511a-2, hsa-mir-4295, hsa-mir-1180, hsa-mir-1269b, hsa-mir-10a, hsa-mir-4717, hsa-mir-508,
hsa-mir-4682, hsa-mir-4466, hsa-mir-12113, hsa-mir-543, hsa-mir-3689d-1, hsa-mir-938, hsa-mir-6086, hsa-mir-4483, hsa-mir-3143, hsa-mir-6774, hsa-mir-4319, hsa-mir-4536-1, hsa-mir-4443, hsa-mir-4752, hsa-mir-4254, hsa-mir-4757, hsa-mir-3657, hsa-mir-1296, hsa-mir-2052, hsa-mir-23b, hsa-mir-4761, hsa-mir-7703, hsa-mir-1273h, hsa-mir-3671, hsa-mir-3975,
hsa-mir-3180-3, hsa-mir-7976, hsa-mir-8053, hsa-mir-6737, hsa-mir-4697, hsa-mir-6886, hsa-mir-4280, hsa-mir-4437, hsa-mir-5192, hsa-mir-548f-5, hsa-mir-300, hsa-mir-1193, hsa-mir-503, hsa-mir-1229, hsa-mir-3145, hsa-mir-1183, hsa-mir-1206, hsa-mir-718, hsa-mir-4731, hsa-mir-509-3, hsa-mir-6809, hsa-mir-4685, hsa-mir-10392, hsa-mir-6756, hsa-mir-1208,
hsa-mir-4699, hsa-mir-3650, hsa-mir-6076, hsa-mir-3928, hsa-mir-5010, hsa-mir-211, hsa-mir-4436b-1, hsa-mir-3180-4, hsa-mir-548ae-2, hsa-mir-10523, hsa-mir-33a, hsa-mir-4667, hsa-mir-3187, hsa-mir-4267, hsa-mir-4469, hsa-mir-6823, hsa-mir-3692, hsa-mir-3124, hsa-mir-6077, hsa-mir-2467, hsa-mir-29c, hsa-mir-143, hsa-mir-5703, hsa-mir-661, hsa-mir-4529,
hsa-mir-222, hsa-mir-4322, hsa-mir-124-1, hsa-mir-3689d-2, hsa-mir-559, hsa-mir-3908, hsa-mir-1228, hsa-mir-3160-2, hsa-mir-1301, hsa-mir-3184, hsa-mir-9-1, hsa-mir-4999, hsa-mir-6724-3, hsa-mir-4304, hsa-mir-3973, hsa-mir-941-4, hsa-mir-532, hsa-mir-4499, hsa-mir-3193, hsa-mir-4716, hsa-mir-9983, hsa-mir-4287, hsa-mir-4729, hsa-mir-5191, hsa-mir-376a-1,
hsa-mir-27a, hsa-mir-629, hsa-mir-4440, hsa-mir-7846, hsa-mir-4281, hsa-mir-6754, hsa-mir-145, hsa-mir-592, hsa-mir-548f-3, hsa-mir-4497, hsa-mir-335, hsa-mir-568, hsa-mir-509-1, hsa-mir-495, hsa-mir-3682, hsa-mir-29b-2, hsa-mir-9898, hsa-mir-4652, hsa-mir-1282, hsa-mir-4636, hsa-mir-3190, hsa-mir-4324, hsa-mir-5698, hsa-mir-762, hsa-mir-219a-2,
hsa-mir-935, hsa-mir-378d-2, hsa-mir-26a-1, hsa-mir-10398, hsa-mir-613, hsa-mir-6855, hsa-mir-1302-5, hsa-mir-146b, hsa-mir-6729, hsa-mir-3609, hsa-mir-615, hsa-mir-4684, hsa-mir-6780b, hsa-mir-486-2, hsa-mir-10522, hsa-mir-548h-5, hsa-mir-758, hsa-mir-449a, hsa-mir-4505, hsa-mir-3913-1, hsa-mir-9900, hsa-mir-603, hsa-mir-3529, hsa-mir-126, hsa-mir-4734,
hsa-mir-3925, hsa-mir-7107, hsa-mir-642b, hsa-mir-7845, hsa-mir-144, hsa-mir-6843, hsa-mir-1972-1, hsa-mir-6499, hsa-mir-215, hsa-mir-3943, hsa-mir-608, hsa-mir-548ag-1, hsa-mir-500b, hsa-mir-562, hsa-mir-1252, hsa-mir-3689e, hsa-mir-6074, hsa-mir-326, hsa-mir-5591, hsa-mir-3648-1, hsa-mir-6724-4, hsa-mir-5087, hsa-mir-140, hsa-mir-7-3, hsa-mir-548ba,
hsa-mir-941-1, hsa-mir-6124, hsa-mir-5189, hsa-mir-1272, hsa-mir-7106, hsa-mir-10400, hsa-mir-1268b, hsa-mir-12122, hsa-mir-379, hsa-mir-4672, hsa-mir-3678, hsa-mir-6740, hsa-mir-4776-1, hsa-mir-100, hsa-mir-6127, hsa-mir-8064, hsa-mir-548k, hsa-mir-181c, hsa-mir-8074, hsa-mir-4521, hsa-mir-3199-2, hsa-mir-4797, hsa-mir-10394, hsa-mir-548ax, hsa-mir-194-1,
hsa-mir-7109, hsa-mir-12126, hsa-mir-3670-2, hsa-mir-6777, hsa-mir-1226, hsa-mir-1302-3, hsa-mir-548z, hsa-mir-944, hsa-mir-3155b, hsa-mir-4736, hsa-mir-937, hsa-let-7c, hsa-mir-302f, hsa-mir-548b, hsa-mir-4274, hsa-mir-4496, hsa-mir-8078, hsa-mir-6070, hsa-mir-6073, hsa-mir-3926-1, hsa-mir-2681, hsa-mir-7852, hsa-mir-6132, hsa-mir-4446, hsa-mir-4784,
hsa-mir-9903, hsa-mir-1343, hsa-mir-4687, hsa-mir-3688-2, hsa-mir-3180-1, hsa-mir-6759, hsa-mir-4705, hsa-mir-103b-1, hsa-mir-6079, hsa-mir-151a, hsa-mir-3202-2, hsa-mir-223, hsa-mir-3926-2, hsa-mir-4661, hsa-mir-941-2, hsa-mir-6716, hsa-mir-23a, hsa-mir-204, hsa-mir-548at, hsa-mir-5092, hsa-mir-4520-2, hsa-mir-9-3, hsa-mir-8076, hsa-mir-1827, hsa-mir-1538,
hsa-mir-1843, hsa-mir-3171, hsa-mir-5684, hsa-mir-339, hsa-mir-7152, hsa-mir-4662b, hsa-mir-1279, hsa-mir-595, hsa-mir-4422, hsa-mir-4638, hsa-mir-196a-2, hsa-mir-609, hsa-mir-635, hsa-mir-10396b, hsa-mir-600, hsa-mir-874, hsa-mir-4432, hsa-mir-7851, hsa-mir-3141, hsa-mir-3185, hsa-mir-1302-10, hsa-mir-3648-2, hsa-mir-3916, hsa-let-7b, hsa-mir-4316,
hsa-mir-4441, hsa-mir-489, hsa-mir-876, hsa-mir-4703, hsa-mir-6785, hsa-mir-6081, hsa-mir-3670-3, hsa-mir-4710, hsa-mir-4793, hsa-mir-3927, hsa-mir-3689c, hsa-mir-6883, hsa-mir-1234, hsa-mir-12133, hsa-mir-5188, hsa-mir-1-2, hsa-mir-6814, hsa-mir-548s, hsa-mir-34a, hsa-mir-653, hsa-mir-11400, hsa-mir-1197, hsa-mir-604, hsa-mir-548an, hsa-mir-451a,
hsa-mir-649, hsa-mir-6796, hsa-mir-9902-1, hsa-mir-5682, hsa-mir-7855, hsa-mir-5694, hsa-mir-502, hsa-mir-8080, hsa-mir-4519, hsa-mir-4728, hsa-mir-7-1, hsa-mir-708, hsa-mir-4310, hsa-mir-12135, hsa-mir-6090, hsa-mir-6770-2, hsa-mir-6730, hsa-mir-4766, hsa-mir-670, hsa-mir-6784, hsa-mir-563, hsa-mir-3689f, hsa-mir-4526, hsa-mir-6078, hsa-mir-1199,
hsa-mir-579, hsa-mir-8089, hsa-mir-6788, hsa-mir-4444-2, hsa-mir-99a, hsa-mir-12124, hsa-mir-6724-1, hsa-mir-6810, hsa-mir-6722, hsa-mir-1277, hsa-mir-6515, hsa-mir-6131, hsa-mir-4513, hsa-mir-7704, hsa-mir-4475, hsa-mir-3194, hsa-mir-1972-2, hsa-mir-3151, hsa-mir-371a, hsa-mir-4471, hsa-mir-3714, hsa-mir-150, hsa-mir-4298, hsa-mir-3180-5, hsa-mir-1207,
hsa-mir-4747, hsa-let-7d, hsa-mir-596, hsa-mir-3665, hsa-mir-133a-1, hsa-mir-4676, hsa-mir-5583-1, hsa-mir-509-2, hsa-mir-4645, hsa-mir-3960, hsa-mir-4536-2, hsa-mir-626, hsa-mir-323a, hsa-mir-7973-2, hsa-mir-1537, hsa-mir-4670, hsa-mir-1-1, hsa-mir-3907, hsa-mir-6829, hsa-mir-7112, hsa-mir-12127, hsa-mir-548al

Level 2: binding at a promoter supported by high-throughput data (514):
hsa-mir-199a-2, hsa-mir-1976, hsa-mir-3165, hsa-mir-638, hsa-mir-6819, hsa-mir-586, hsa-mir-4315-1, hsa-mir-1254-1, hsa-mir-1304, hsa-mir-4258, hsa-mir-7853, hsa-mir-548t, hsa-mir-6758, hsa-mir-548e, hsa-mir-769, hsa-mir-2278, hsa-mir-7856, hsa-mir-4663, hsa-mir-26a-2, hsa-mir-4768, hsa-mir-548d-1, hsa-mir-4765, hsa-mir-4779, hsa-mir-6507, hsa-mir-4451,
hsa-mir-6866, hsa-mir-4727, hsa-mir-5094, hsa-mir-6878, hsa-mir-30c-1, hsa-mir-6781, hsa-mir-8072, hsa-mir-26b, hsa-mir-621, hsa-mir-4517, hsa-mir-103a-2, hsa-mir-4753, hsa-mir-4485, hsa-mir-4673, hsa-mir-99b, hsa-mir-618, hsa-mir-425, hsa-mir-6856, hsa-mir-1273c, hsa-mir-648, hsa-mir-6133, hsa-mir-548l, hsa-mir-4522, hsa-mir-30d, hsa-mir-4721,
hsa-mir-1285-1, hsa-mir-588, hsa-mir-3130-2, hsa-mir-6511b-2, hsa-mir-1236, hsa-mir-138-2, hsa-mir-3655, hsa-mir-6807, hsa-mir-4750, hsa-mir-301a, hsa-mir-6806, hsa-mir-4771-2, hsa-mir-6836, hsa-mir-7702, hsa-mir-548a-3, hsa-mir-659, hsa-mir-1909, hsa-mir-7110, hsa-mir-4523, hsa-mir-4714, hsa-mir-194-2, hsa-mir-8066, hsa-mir-1294, hsa-mir-15a, hsa-mir-1243,
hsa-mir-4482, hsa-mir-6075, hsa-mir-491, hsa-mir-3136, hsa-mir-4448, hsa-mir-3139, hsa-mir-1181, hsa-mir-4450, hsa-mir-3667, hsa-mir-6801, hsa-mir-3154, hsa-mir-7974, hsa-mir-3176, hsa-mir-6735, hsa-mir-6512, hsa-mir-6849, hsa-mir-6851, hsa-mir-644a, hsa-mir-3680-2, hsa-mir-6771, hsa-mir-1539, hsa-mir-1270, hsa-mir-6859-1, hsa-mir-6741, hsa-mir-558,
hsa-mir-3615, hsa-mir-1281, hsa-mir-5089, hsa-mir-576, hsa-mir-4270, hsa-mir-7157, hsa-mir-548w, hsa-mir-22, hsa-mir-4648, hsa-mir-4296, hsa-let-7i, hsa-mir-361, hsa-mir-933, hsa-mir-4785, hsa-mir-4804, hsa-mir-6876, hsa-mir-5196, hsa-mir-601, hsa-mir-3611, hsa-mir-3613, hsa-mir-29b-1, hsa-mir-627, hsa-mir-6835, hsa-mir-4651, hsa-mir-1288,
hsa-mir-630, hsa-mir-4439, hsa-mir-5583-2, hsa-mir-4755, hsa-mir-6763, hsa-mir-5001, hsa-mir-628, hsa-let-7e, hsa-mir-192, hsa-mir-4457, hsa-mir-6752, hsa-mir-147b, hsa-mir-6776, hsa-mir-5187, hsa-mir-6738, hsa-mir-3174, hsa-mir-4306, hsa-mir-6786, hsa-mir-3162, hsa-mir-548aw, hsa-mir-3610, hsa-mir-4315-2, hsa-mir-3140, hsa-mir-6503, hsa-mir-3656,
hsa-mir-1307, hsa-mir-3134, hsa-mir-6757, hsa-mir-1262, hsa-mir-95, hsa-mir-4681, hsa-mir-4698, hsa-mir-6895, hsa-mir-6755, hsa-mir-6881, hsa-mir-4773-1, hsa-mir-4751, hsa-mir-1913, hsa-mir-4326, hsa-mir-553, hsa-mir-320e, hsa-mir-607, hsa-mir-301b, hsa-mir-617, hsa-mir-6791, hsa-mir-632, hsa-mir-3679, hsa-mir-6832, hsa-mir-6798, hsa-mir-4733,
hsa-mir-6516, hsa-mir-4774, hsa-mir-6854, hsa-mir-6165, hsa-mir-6749, hsa-mir-4458, hsa-mir-3929, hsa-mir-146a, hsa-mir-636, hsa-mir-4735, hsa-mir-4764, hsa-mir-4480, hsa-mir-593, hsa-mir-6824, hsa-mir-3910-2, hsa-mir-3662, hsa-mir-583, hsa-mir-580, hsa-mir-599, hsa-mir-3160-1, hsa-mir-6772, hsa-mir-5091, hsa-mir-4470, hsa-mir-620, hsa-mir-548ac,
hsa-mir-6793, hsa-mir-4644, hsa-mir-6506, hsa-mir-6511b-1, hsa-mir-611, hsa-mir-8085, hsa-mir-6797, hsa-mir-7705, hsa-mir-6826, hsa-mir-186, hsa-mir-4671, hsa-mir-4748, hsa-mir-423, hsa-mir-6834, hsa-mir-34b, hsa-mir-3121, hsa-mir-21, hsa-mir-623, hsa-let-7f-2, hsa-mir-4292, hsa-mir-939, hsa-mir-6875, hsa-mir-6884, hsa-mir-6747, hsa-mir-4782,
hsa-mir-6514, hsa-mir-6864, hsa-mir-4725, hsa-mir-5697, hsa-mir-4690, hsa-mir-342, hsa-mir-98, hsa-mir-671, hsa-mir-16-1, hsa-mir-125a, hsa-mir-6837, hsa-mir-942, hsa-mir-2276, hsa-mir-612, hsa-mir-3614, hsa-mir-378g, hsa-mir-1182, hsa-mir-6125, hsa-mir-589, hsa-mir-7847, hsa-mir-3942, hsa-mir-3607, hsa-mir-6504, hsa-mir-511, hsa-mir-6889,
hsa-mir-1278, hsa-mir-6743, hsa-mir-1255a, hsa-mir-548c, hsa-mir-4511, hsa-mir-1284, hsa-mir-5689, hsa-mir-187, hsa-mir-6804, hsa-mir-8055, hsa-mir-625, hsa-mir-5090, hsa-mir-6840, hsa-mir-4467, hsa-mir-6891, hsa-mir-6816, hsa-mir-15b, hsa-mir-4300, hsa-mir-6742, hsa-mir-4515, hsa-mir-6893, hsa-mir-4445, hsa-mir-7848, hsa-mir-128-1, hsa-mir-4646,
hsa-mir-2115, hsa-mir-3179-1, hsa-mir-4730, hsa-mir-5787, hsa-mir-4647, hsa-mir-548p, hsa-mir-1178, hsa-mir-6766, hsa-mir-1306, hsa-mir-3115, hsa-mir-30c-2, hsa-mir-548ar, hsa-mir-4444-1, hsa-mir-4503, hsa-mir-6511a-1, hsa-mir-6862-2, hsa-mir-940, hsa-mir-3181, hsa-mir-6762, hsa-mir-8061, hsa-mir-1256, hsa-mir-4654, hsa-mir-3680-1, hsa-mir-4775, hsa-mir-6842,
hsa-mir-1200, hsa-mir-8082, hsa-mir-550a-2, hsa-mir-155, hsa-mir-3605, hsa-mir-4707, hsa-mir-875, hsa-mir-3158-1, hsa-mir-6839, hsa-mir-7850, hsa-mir-7161, hsa-mir-556, hsa-mir-320b-2, hsa-mir-6852, hsa-mir-8077, hsa-mir-3117, hsa-mir-3690-1, hsa-mir-3620, hsa-mir-6799, hsa-mir-4777, hsa-mir-548am, hsa-mir-6862-1, hsa-mir-5587, hsa-mir-1302-4, hsa-mir-1303,
hsa-mir-761, hsa-mir-6731, hsa-mir-6833, hsa-mir-4453, hsa-mir-554, hsa-mir-7150, hsa-mir-1287, hsa-mir-3150a, hsa-mir-637, hsa-mir-28, hsa-mir-3153, hsa-mir-3163, hsa-mir-590, hsa-mir-3677, hsa-mir-3179-4, hsa-mir-4459, hsa-mir-550a-1, hsa-mir-6844, hsa-mir-7706, hsa-mir-5193, hsa-mir-4506, hsa-mir-3164, hsa-mir-484, hsa-mir-6734, hsa-mir-6848,
hsa-mir-4479, hsa-mir-4435-2, hsa-mir-4680, hsa-mir-4800, hsa-mir-6770-1, hsa-mir-7854, hsa-mir-4745, hsa-mir-6838, hsa-mir-4723, hsa-mir-214, hsa-mir-3142, hsa-mir-4500, hsa-mir-6850, hsa-mir-3128, hsa-mir-3137, hsa-mir-664a, hsa-mir-34c, hsa-mir-765, hsa-mir-454, hsa-mir-6770-3, hsa-mir-5009, hsa-mir-5586, hsa-mir-3618, hsa-mir-191, hsa-mir-30b,
hsa-mir-2909, hsa-mir-378j, hsa-mir-5706, hsa-mir-548ah, hsa-mir-6873, hsa-mir-199b, hsa-mir-4781, hsa-mir-6874, hsa-mir-4420, hsa-mir-205, hsa-mir-3157, hsa-mir-1302-11, hsa-mir-4691, hsa-mir-658, hsa-mir-30a, hsa-mir-3691, hsa-mir-6869, hsa-mir-6769b, hsa-mir-548u, hsa-mir-4700, hsa-mir-7113, hsa-mir-378e, hsa-mir-760, hsa-mir-4799, hsa-mir-3198-1,
hsa-mir-4435-1, hsa-mir-6813, hsa-mir-597, hsa-mir-4738, hsa-mir-6831, hsa-mir-5088, hsa-mir-652, hsa-mir-877, hsa-mir-196a-1, hsa-mir-4802, hsa-mir-3654, hsa-mir-6868, hsa-mir-6847, hsa-mir-3922, hsa-mir-4657, hsa-mir-4720, hsa-mir-4796, hsa-mir-6733, hsa-mir-103a-1, hsa-mir-4706, hsa-mir-3653, hsa-mir-193a, hsa-mir-3177, hsa-mir-455, hsa-mir-555,
hsa-mir-3155a, hsa-mir-6890, hsa-mir-570, hsa-mir-29a, hsa-mir-3122, hsa-mir-1248, hsa-mir-6877, hsa-mir-548bb, hsa-mir-6882, hsa-mir-5585, hsa-mir-624, hsa-mir-1292, hsa-mir-8063, hsa-mir-5581, hsa-mir-6769a, hsa-mir-4434, hsa-mir-548o-2, hsa-mir-365b, hsa-mir-4744, hsa-mir-643, hsa-mir-6736, hsa-mir-3978, hsa-mir-641, hsa-mir-101-2, hsa-mir-340,
hsa-mir-6894, hsa-mir-581, hsa-mir-3652, hsa-mir-4452, hsa-mir-16-2, hsa-mir-181a-1, hsa-mir-6802, hsa-mir-107, hsa-mir-548v, hsa-mir-4668, hsa-mir-320a, hsa-mir-561, hsa-mir-4449, hsa-mir-148a, hsa-mir-6859-3, hsa-mir-6750, hsa-mir-3125, hsa-mir-181b-1, hsa-mir-548h-3, hsa-mir-3138, hsa-mir-3175, hsa-mir-6805, hsa-mir-32, hsa-mir-6732, hsa-mir-6728,
hsa-mir-4642, hsa-mir-4518, hsa-mir-4677, hsa-mir-6853, hsa-mir-548aa-2, hsa-mir-2277, hsa-mir-499a, hsa-mir-6783, hsa-mir-4320, hsa-mir-6812, hsa-mir-544b, hsa-mir-4658, hsa-mir-578, hsa-mir-5194, hsa-mir-4665, hsa-mir-6779, hsa-mir-4447, hsa-mir-130b, hsa-mir-3684, hsa-mir-4461, hsa-mir-3146, hsa-mir-6508, hsa-mir-4424, hsa-mir-924, hsa-mir-4512,
hsa-mir-619, hsa-mir-3192, hsa-mir-6865, hsa-mir-7108, hsa-mir-1276, hsa-mir-4263, hsa-mir-1273d, hsa-mir-6764, hsa-mir-30e, hsa-mir-6803, hsa-mir-634, hsa-mir-605, hsa-mir-8086, hsa-mir-6822

Transcription factor: SPI1 (Spi-1 proto-oncogene)
